Organism: Homo sapiens
Source: Harmonizome dataset HMDB Metabolites of Enzymes
Set type: metabolite
Association: protein-metabolite associations by manual literature curation
Measurement: association by literature curation

Genes (77):
- ABCB4 (ATP binding cassette subfamily B member 4)
- APOA5 (apolipoprotein A5)
- ARFGAP1 (ARF GTPase activating protein 1)
- ATP10A (ATPase phospholipid transporting 10A (putative))
- ATP10B (ATPase phospholipid transporting 10B (putative))
- ATP10D (ATPase phospholipid transporting 10D (putative))
- ATP11A (ATPase phospholipid transporting 11A)
- ATP11B (ATPase phospholipid transporting 11B (putative))
- ATP11C (ATPase phospholipid transporting 11C (ATP11C blood group))
- ATP8A1 (ATPase phospholipid transporting 8A1)
- ATP8A2 (ATPase phospholipid transporting 8A2)
- ATP8B1 (ATPase phospholipid transporting 8B1)
- ATP8B2 (ATPase phospholipid transporting 8B2)
- ATP8B3 (ATPase phospholipid transporting 8B3)
- ATP8B4 (ATPase phospholipid transporting 8B4 (putative))
- ATP9A (ATPase phospholipid transporting 9A)
- BDH1 (3-hydroxybutyrate dehydrogenase 1)
- CEPT1 (choline/ethanolamine phosphotransferase 1)
- CHKA (choline kinase alpha)
- CHPT1 (choline phosphotransferase 1)
- CLC (Charcot-Leyden crystal galectin)
- LCAT (lecithin-cholesterol acyltransferase)
- LPCAT1 (lysophosphatidylcholine acyltransferase 1)
- LPCAT2 (lysophosphatidylcholine acyltransferase 2)
- LPCAT3 (lysophosphatidylcholine acyltransferase 3)
- LRAT (lecithin retinol acyltransferase)
- LYPLA1 (lysophospholipase 1)
- LYPLA2 (lysophospholipase 2)
- MOGAT2 (monoacylglycerol O-acyltransferase 2)
- PCTP (phosphatidylcholine transfer protein)
- PCYT1A (phosphate cytidylyltransferase 1A, choline)
- PCYT1B (phosphate cytidylyltransferase 1B, choline)
- PEBP1 (phosphatidylethanolamine binding protein 1)
- PEBP4 (phosphatidylethanolamine binding protein 4)
- PEMT (phosphatidylethanolamine N-methyltransferase)
- PITPNA (phosphatidylinositol transfer protein alpha)
- PITPNB (phosphatidylinositol transfer protein beta)
- PITPNM1 (phosphatidylinositol transfer protein membrane associated 1)
- PITPNM2 (phosphatidylinositol transfer protein membrane associated 2)
- PITPNM3 (PITPNM family member 3)
- PLA2G10 (phospholipase A2 group X)
- PLA2G12A (phospholipase A2 group XIIA)
- PLA2G12B (phospholipase A2 group XIIB)
- PLA2G15 (phospholipase A2 group XV)
- PLA2G1B (phospholipase A2 group IB)
- PLA2G2A (phospholipase A2 group IIA)
- PLA2G2C (phospholipase A2 group IIC)
- PLA2G2D (phospholipase A2 group IID)
- PLA2G2E (phospholipase A2 group IIE)
- PLA2G2F (phospholipase A2 group IIF)
- PLA2G3 (phospholipase A2 group III)
- PLA2G4A (phospholipase A2 group IVA)
- PLA2G4B (phospholipase A2 group IVB)
- PLA2G4C (phospholipase A2 group IVC)
- PLA2G4D (phospholipase A2 group IVD)
- PLA2G4E (phospholipase A2 group IVE)
- PLA2G4F (phospholipase A2 group IVF)
- PLA2G5 (phospholipase A2 group V)
- PLA2G6 (phospholipase A2 group VI)
- PLB1 (phospholipase B1)
- PLCD3 (phospholipase C delta 3)
- PLD1 (phospholipase D1)
- PLD2 (phospholipase D2)
- PLD3 (phospholipase D family member 3)
- PLD4 (phospholipase D family member 4)
- PLD6 (phospholipase D family member 6)
- PLSCR1 (phospholipid scramblase 1)
- PLSCR2 (phospholipid scramblase 2)
- PLSCR3 (phospholipid scramblase 3)
- PLSCR4 (phospholipid scramblase 4)
- PLSCR5 (phospholipid scramblase family member 5)
- PLTP (phospholipid transfer protein)
- PNPLA6 (patatin like domain 6, lysophospholipase)
- PTDSS1 (phosphatidylserine synthase 1)
- SCGB1A1 (secretoglobin family 1A member 1)
- SGMS1 (sphingomyelin synthase 1)
- SGMS2 (sphingomyelin synthase 2)

Gene set: PC(18:2(9Z,12Z)/20:4(5Z,8Z,11Z,14Z))
Link: http://www.hmdb.ca/metabolites/HMDB08147
